ZNF140 human tf ARCHS4 coexpression
Homo sapiens, Enrichr library ARCHS4 TFs Coexp

Set type: genes whose expression correlates most with the named gene across public RNA-seq samples
Resource: http://amp.pharm.mssm.edu/archs4

Genes (299):
AASDHPPT ABRAXAS1 AC004076.7 AC008072.1 AC024560.3 ACTR10 AKAP9 AKR1B15 AL023806.1 AL365202.1 AMN1 ANAPC13 ANKRD10 ANKRD20A18P ANKRD36B APC APOL5 ARL17B ARMC8 ASAH2B ASB3 ATAD1 ATAT1 ATF2 ATF7IP
ATP6V1A BAG4 BMS1P2 BTF3L4 C12orf71 C18orf32 C1GALT1P1 C6orf62 CACYBPP1 CALM2 CAND1 CARF CASK CBR4 CCDC169 CCDC38 CCDC83 CCDC90B CD200 CFAP69 CFL1P1 CLHC1 CNOT7 COPS8 CRBN
CSNK1A1 CSTF3 CTC-359D24.3 CTD-2554C21.2 CTD-3138B18.4 CXADR CYP46A1 DAAM1 DCLRE1C DCUN1D1 DDX11L8 DDX5 DELEC1 DERL2 DNAH10OS DUSP12 DYNAP DZIP3 EFCAB3 EFCAB5 EFCAB6 EFHC1 EFR3B EIF4E EPPIN
ERV3-1 FAM110B FAM234B FNBP1L FNIP1 GAD1 GDAP1 GET1 GGNBP1 GLYATL1P1 GNAI3 GPHN GPR137C GRIA1 GRIA4 GRIK2 GSTA4 GSTO2 H3-3B HDAC2 HDAC9 HECTD2 HLA-L HLTF HNRNPH2
HTN1 HTRA4 IGFL4 INSL6 INTS6 ITFG1 KCNV1 KLHL28 KLHL7 KLHL9 KMT2E LCLAT1 LDHAL6CP LINC02898 LLPH LRIG2 LRRC7 LYSMD1 MAPK1IP1L MARCHF6 MED21 METTL21AP1 METTL6 MIMS1 MLLT11
MMS22L MOB4 MORF4L1 MORF4L2 MRPL42 MRPS31P5 MTF2 MTND4P32 MTPAP NAA25 NIPSNAP3B NPAP1 NR2C1 NREP NRXN1 NXNL2 OGA OLA1P3 OPRM1 OR11A1 PAFAH1B2 PAPSS1 PATE4 PCDHB2 PCMTD1
PEX13 PFN2 PIWIL2 PJA1 PJA2 PLPP5 POU5F2 PPIL4 PPP1R9A PRR3 PSMC1P1 PSPHP1 PTBP2 RAB1A RANBP17 RB1CC1 RBM4B RGPD1 RGS17 RIMKLB RND3 RO60 RP11-114G11.3 RP11-119D9.4 RP11-15H20.8
RP11-17M15.2 RP11-217O12.1 RP11-307A17.2 RP11-33B1.1 RP11-453N18.1 RP11-466G12.2 RP11-482L11.1 RP11-484D2.3 RP11-526A4.1 RP11-578F21.2 RP11-611O2.3 RP11-697E2.9 RP11-709A23.2 RP11-749H20.3 RP11-768G7.1 RP11-851M3.1 RP3-399J4.4 RP4-635E18.9 RP5-1063M23.3 RP5-1115A15.2 RPL7AP60 RSPRY1 RUFY2 SAR1A SBNO1
SCRN3 SEC61A2 SETMAR SHMT1P1 SKP1 SLC22A25 SLC44A5 SLIRP-OT1 SLU7 SMIM8 SMU1 SNX4 SOX11 SOX4 SPATA6L SRD5A1 SRP9 SRSF3 SRSF6 SRSF7 SSBP2 STMN1 STXBP4 SUCLG2P4 SUMO1
SUPT20H TAF7 TATDN1P1 TBP TCF4 TEX35 TEX9 THUMPD1 TIGD1 TLK1 TLL2 TM2D3 TMEM128 TMEM167A TMEM263 TMEM35A TP53BP1 TPTE2P2 TRMT61B TSG101 UBE2D3 UBE2V2 ULK2 VBP1 VEZT
WSB1 WWOX XX-CR54.1 YWHAQ ZBED11 ZBED5 ZDHHC15 ZFP14 ZFP82 ZFPM2 ZNF117 ZNF148 ZNF184 ZNF224 ZNF253 ZNF254 ZNF268 ZNF280C ZNF280D ZNF286B ZNF292 ZNF300 ZNF345 ZNF37A ZNF451
ZNF480 ZNF514 ZNF518A ZNF529 ZNF550 ZNF585A ZNF586 ZNF626 ZNF654 ZNF667 ZNF677 ZNF682 ZNF708 ZNF713 ZNF714 ZNF737 ZNF814 ZNF84 ZNF891 ZNF91 ZNF93 ZNF99 ZPBP2 ZSCAN12
